# ZNF554 (zinc finger protein 554)

Organism: Homo sapiens
Source: ChEA3 tissue library, adipose
Content: genes co-expressed with the factor in samples of this tissue

Co-expressed genes (300):
CA5A SLC35E3 CFAP92 UTS2B SH2D3A ZNF556 OLA1P3 FSIP2 CYSLTR1 ATXN3 OPHN1 SULT1B1 C4orf36 CFAP54 RNFT2 KIF6 AL023806.1 RP5-1000K24.2 ASTN2 SLC27A5 ABHD12B PACRGL LRRK1 HHLA1 HELB
ZKSCAN3 KPNA5 ATP9B HAMP TMEM182 TMEM212 PCDH11X MAB21L3 CFAP74 ACBD7 POU2AF1 WFDC1 ADAMTSL3 IYD SFTPB NOS1 ORC4 FRK PCDH11Y ZNF665 HHLA2 MYT1L MORN3 MAS1 CEACAM22P
CRX TMEM45A SGSM1 OR7D2 GSG1 MIPOL1 ADGRF1 GABRP TBC1D8B ZNF620 C12orf76 PGM5P2 PTGES3L RP11-153M7.3 CCDC125 ADAM3A AC110926.4 P2RX5-TAX1BP3 MTCO1P1 RASEF FAM228B SCGB3A2 DCDC1 HRG AL354828.1
ZNF774 L2HGDH SLCO1A2 RP11-624J6.2 FTO KCNA7 LRTOMT SPIRE2 IDO2 ZNF519 MROH7 CCDC150 OR7E94P ANKRD36BP2 MCF2L2 BLOC1S6 RP11-231P20.2 CHRNB4 AGBL1 RP11-566K19.12 CFAP97D1 SPC25 PARP15 MORC4 GPR82
SLC13A5 UNC80 XKR9 HERC2P5 PCSK5 HERC2P8 FUT3 NEDD4 ZNF793 CTD-2521M24.4 RP11-169L17.3 TCF23 SULT2A1 FAR2P1 CALB1 RPAP2 REXO1L1P SLC19A4P SLC44A3-AS1 HMGB1P39 CASP14 AGBL4 MOBP KLHL33 SRRM1P3
LRRC57 C2CD3 SLC26A8 RHBG NADSYN1 KIAA1328 TSPAN10 CYB5R5 KCNJ6 FAM241A DAND5 ZNF716 MAST1 NCMAP OR4A14P LRRD1 CFAP251 GYG2P1 CYP2B6 STK33 SLC9A4 RP11-240B13.2 SLC6A20 ZNF713 CTB-134H23.3
SLC28A2 RPS6P20 FAM227A TBC1D32 NIBAN3 RP11-526A4.1 TNFRSF9 RPS6KA5 RIMS2 MUC17 CLNK LINC02898 HAP1 FAM47E WDPCP CTD-2311M21.2 STRC AC012513.4 TEX9 TERB1 BCL2L14 C2orf81 EYA3 ZC3H11D AL356289.1
C13orf42 CATSPERG GABRB2 PTCHD1 LIN28A RP11-153I24.5 PABIR3 ITIH6 CACNG8 CYP3A5 AP005901.1 MDS2 IZUMO2 MTND5P35 BCL2L15 PCDHA9 IGHVII-30-43 AC092933.4 ELOCP33 KIR3DX1 PSG2 MTND5P32 SPIN2A HYKK CHST9
HTR1D PRR23B GFI1B LRAT RP1L1 GNRHR2 STMND1 ZNF490 TMEM52B PRR27 KLK10 HTN1 KYNU SV2C RP11-10O17.1 SPIB CTC-539A10.7 MED15P9 GNG4 NPAP1 GOLGA6L1 CDC20B UGT3A1 FAM221B RP11-331G2.6
HYPK NBPF9 ADAM29 PEX26 VWA3B CDHR4 SHISA9 VSIG1 POU5F1 CDKL5 SFT2D2 ZFP42 AC009299.4 TMEM116 RP11-455G16.1 WTIP LPAL2 ATP10B ZNF670-ZNF695 E2F3P2 RP11-286N22.8 PRR19 ASB3 NOS2P3 ORC6
DPYSL5 RPH3A INTU HNRNPA1P40 AC111200.2 HYDIN COX6B2 ZBTB8A SCN2B UPB1 MRPS17P1 HTN3 TRIM73 C5AR2 ADGRG4 GABRB3 C4BPB OPRD1 CYP8B1 DSG3 ST8SIA5 PDE4C GOLGA6L7 CCDC122 ODF2L
SVOP GPR12 MGAT4C CCDC27 NPAP1P4 ZC3H12D ADGRD2 LRRC74B AL354828.2 CYP4F8 PLEKHS1 AP1S3 ANKLE1 ZNF365 LDHBP1 PDE6A SKINT1L DAO GPX5 ZC3H8 SLC5A5 MTND5P19 TMPRSS11BNL MAP3K15 RPL39L
